GO term: sweet taste receptor activity
Species: Drosophila melanogaster
Database: Gene Ontology annotations
Description: Combining with soluble sweet compounds to initiate a change in cell activity. These receptors are responsible for the sense of sweet taste.
Identifier: GO:0033041
Parent terms: is a taste receptor activity
Aspect: molecular function
Evidence codes: IBA biological aspect of ancestor; IMP mutant phenotype

Genes annotated directly (3):
- Gr43a (Gustatory receptor 43a): enables, IMP PMID:23178127
- Gr5a (Gustatory receptor 5a): enables, IMP PMID:17988633; IBA
- Gr64a (Gustatory receptor 64a): enables, IMP PMID:17715294; IMP PMID:17988633; IBA

Genes annotated directly: enables, IBA (6):
- Gr61a (Gustatory receptor 61a)
- Gr64b (Gustatory receptor 64b)
- Gr64c (Gustatory receptor 64c)
- Gr64d (Gustatory receptor 64d)
- Gr64e (Gustatory receptor 64e)
- Gr64f (Gustatory receptor 64f)
